Organism: Rattus norvegicus
Source: miEAA, MirGeneDB node locus precursor

microRNAs (29):
rno-mir-290, rno-mir-291a, rno-mir-291b, rno-mir-292, rno-mir-293, rno-mir-294, rno-mir-298, rno-mir-3068, rno-mir-3072, rno-mir-3075, rno-mir-3099, rno-mir-463, rno-mir-465, rno-mir-471, rno-mir-540, rno-mir-666, rno-mir-667, rno-mir-673, rno-mir-674, rno-mir-741, rno-mir-742, rno-mir-743a, rno-mir-743b, rno-mir-871, rno-mir-878,
rno-mir-879, rno-mir-880, rno-mir-881, rno-mir-883

microRNA set: Muridae
